BATF (basic leucine zipper ATF-like transcription factor) (part 4 of 4)
Homo sapiens, GTRD 20.06

Method: at least one ChIP-seq meta-cluster of the factor in the promoter, -1000 to +100 bp from the transcription start site

Bound genes, continued:
PRCP, RAD51D, ZMYM1, P2RY8, ENSG00000267194, ODAD3, ENSG00000252410, ARAP2-AS1, EDC3, HELZ, H1-1, TPBG, PPWD1, SMIM15, THOC5, ELN, PMCH, VPS26C, CCDC18, GRK2, STAT5A, E2F8, KATNA1, AL008718.2, APOLTP,
POU2AF2, MINAR2, OCIAD1, PTGES3L-AARSD1, RASAL2-AS1, TRIB2, ENSG00000270578, CCND3, SNORD43, SIRPG, CRKL, AC244453.2, AC136475.7, GSTP1, HLCS, SNORA22B, HMMR, HADH, PANK4, MAP3K2, ADRB1, RPS17, TRD-AS1, LINC01931, ATP8A1,
PEAK1, PHOSPHO1, THBS4, EML6, MKS1, KLHL20, BORCS7, AQP3, ENSG00000265118, LINC03143, CENPB, PYGB, CCDC13, TAMM41, RTN4IP1, PTK2B, HDDC2, EXD2, HOPX, DDX39B, AC005912.2, LUC7L3, ENSG00000235088, LOC124903956, IQCN,
USP33, TMTC2, ENTPD4, AC015813.1, AC096745.2, RPTOR, ENSG00000253981, SEC22B, TFRC, MAP7D3, KLC1, AC074050.2, NCF4-AS1, COXFA4P4, NHLRC3, ZFP62, ENSG00000278324, BRSK1, BPNT2, NR4A2, SYMPK, ZFP91, SLC67A1, AL157413.1, AL121944.1,
RPAP3, TRIM28, CCDC197, MICU2, EXOG, RYR2, CSTB, METTL2B, IL27, BET1, TMEM101, ENSG00000267110, VBP1, JRK, ENSG00000279368, CPNE8, ENSG00000203709, AJ009632.2, PPCDC, ENSG00000228175, TMEM183A, AP3D1, COL1A1, FABP5P5, FOXN3,
AC090948.2, EGR2, SERPINF1, MND1, CAMK2D, ADO, FNBP1, DOCK7, USP12, SEPTIN9, LINC02724, AC103925.1, TRAJ7, MICOS10-DT, LMNB1-DT, H4C9, PLEKHA3, HID1, LRRC41, FANCI, NOTCH4, CRYZ, NFKBIL1, ARL14EPL, RNASEK,
PLAAT4, RNA5SP298, LIMA1, FKBP2, LY86, KMT2B, TNIP1, MGAT4B, CCDC15, RNA5SP206, ARPC4-TTLL3, TM9SF1, CD8A, HDAC4, CXXC5-AS1, RNU6-957P, PIN4, MIR4493, ENSG00000273154, ZSCAN5A, SEPTIN6, TSEN15, RITA1, AC005225.2, PSMB5,
ENSG00000262633, AC008875.1, KLRK1, AC018653.3, ZNF227, DOHH, RN7SL26P, WARS1, NEU3, PPP1R12C, LOC105375903, SIRT1, LRRC37A6P, EDEM1, FAAH2, NOP10, MUC12-AS1, ARK2N, LINC00972, RNU11, RAB14, RPL7A, TRAM1, BCL6B, DISP3,
TMEM82, CRLF1, UTP6, ENSG00000230521, ZNF195, MIR3153, ENSG00000217825, RPL21P25, LINC01585, PEBP4-AS1, COQ4, TOMM20L, NALT1, IGLV9-49, WDR74, SKA3, STMN3, RNU4-1, ENO1-AS1, SNAP25-AS1, BICD2, DPH5-DT, ZC3H18, MIR7848, ANK2,
RC3H1-DT, UBE2H, C4orf46, AC010504.1, MIR4522, SFTA3, ZNF594-DT, GPR160, RUSF1, NUP205, DPY30, YWHAZ, ENSG00000269188, MIR6781, CNBD2, C4orf54, RPL36, TXLNB, SMC3, CKB, PAX6, MYO18B, ENSG00000272677, ALG6, NME1,
THUMPD3-AS1, EIF3F, ERMN, IVNS1ABP, LINC01619, ENSG00000177337, KRTAP5-5, NME1-NME2, MIR3155A, TRAJ20, DNAJC3-DT, DRAM1-AS1, TPP2, FAM185A, CXCR4, MGAT1, TAF9, RSL24D1, MTFR2, RPS15A, ENSG00000255145, TRBV28, EEIG2, ZP3, FBXO2,
PXK, MGME1, RBM7, ENSG00000244879, ENSG00000280303, GAPDHP49, BCAT2, IFT46, HDAC9, LINC01411, NKAPL, CBLN3, DNAJC14, BAK1, ATP6V1E1, AC131235.3, STK26, YJU2, RMDN3, SYK, SCRN2, PKIG, CD9, APBB1, KLHL12,
CCDC142, AP001178.1, STARD10, CARD16, EIF2D, RNU6-742P, DPH1, VPS50, GABBR1, FAHD1, AL138831.2, ENSG00000248503, TMEM9, TMX4, ENSG00000228404, LPCAT4, NEDD1, RNU2-17P, NPL, AC010976.1, TMEM40, DNM2, SH2D2A, CEBPB, RPP21,
IL2RB, ENSG00000279601, SLC25A44, DHTKD1, RNU6ATAC2P, MIR6815, VAPA, AL807740.1, CNOT6, PPAN, DHRS1, RPL17, POR, ENSG00000253237, TMEM192, SIRT5, CD58, HLA-DMB, AC005786.2, CPSF4, UCHL1-DT, VSIG10, CYTH1, AC114271.1, STX16-NPEPL1,
ENSG00000277572, ZNF304, POLD3, PIBF1, SLC67A2, AP005264.4, CCDC162P, LRP3, ENSG00000182000, ABCB10, AC027307.1, ZBBX, DNAJC25, AL136369.2, ZNFX1, C2CD5, CDCA3P1, SRXN1, CDC73, TRIP4, TPD52L1, XRCC5, AC135166.1, ENSG00000255136, LOC107984643,
MORN2, CEP85L, CCDC59, OSR2, MIR186, DHX29, ENPP3, TMSB10, AP001107.5, ENSG00000224093, SAMD4A, BACE1, TRIM46, UTP23, ATP5PF, ARMC6, ITGB5, ENSG00000249881, RO60, MPHOSPH10, EIF1, ENSG00000268465, ENSG00000280187, GDPD1, DUSP14,
HMGB1, ANGPTL6, ENSG00000269243, NFE2L2, HMGB3P22, ENSG00000159216, PTPN7, CBFA2T3, ZNF449, MITD1, MIR6083, JSRP1, ZC3H10, WNT2B, NIN, ZFP1, RNU6ATAC, CCDC110, JAG1, PRMT2, ETNK1-DT, DHPS, EXD1, TBL1X, GARIN5A,
ODAD4, ARL14EP, PDS5B, C22orf31, IL23R, AC093916.1, TULP4, LST1, CLASP2, LRRC4C, TMEM234, IGDCC4, MFNG, ROCK2, CORO6, AC004771.3, ENSG00000227160, PHYKPL, ZAR1L, H3C7, ZC3H6, P2RY10, PLEC, SNX10-AS1, ENSG00000226912,
ENSG00000224220, RNU6-643P, ZNF250, CAPRIN1, DNMT3A, ENSG00000224616, RNPC3-DT, EHHADH, USHBP1, RAB11FIP1, SIPA1L1, ENSG00000255518, EIF2B3, VASP, RPL34P22, LOC105374971, SMAD4, FYN, ENSG00000203804, FAR2-AS1, DESI1, RPS3AP18, VCPKMT, NDUFA3, SMTN,
RNF43, RCC1, AC104118.1, P2RY11, GNB1-DT, HIBCH, ENSG00000277108, CDK5RAP3, MYO16, ENSG00000254450, P2RY6, AL133215.1, IRF9, GPX4, C2CD2, DDX46, ENSG00000224579, ACADM, LYSMD4, POLR3B, C19orf53, SLC30A6, ATXN1, EXOSC9, KRT8,
ENSG00000258793, ARID3B, MIR4425, CDC26, CAT, BRK1, MYBBP1A, LRBA, GNB2, AGFG2, SCRIB, PDE4DIPP6, HADHA, ENSG00000271853, TRMT112P2, FRMD6-AS1, LINC00604, AC007601.2, ADAM10, MIR3938, PTCD3, RBM28, NFKBID, LRIG3, SRGN,
DNAAF10, RPSAP74, ATF6, LINC02541, WHR1, AL135818.1, CELF6, MAPKAP1, C9orf85, ENSG00000279748, SAXO2, FMC1, HDAC2, KRABD2, ENSG00000197536, RELT, RHBDF1, ELF2, LRRC34, ENSG00000233626, AGFG1, ALDH7A1, RNU6-951P, AKAP8, NSUN3,
LINC01849, RPS12, EP400, COPB1, ENSG00000271264, TOB1, ACOT2, LINC01426, LRRC8A, SMG6, RPLP0, GLDC, EEF2, UNC50, PRELID1, FRS3, H3P41, FNTB, MEGF8, DYNC2I1, MAPK1, EFNA4, ZMIZ1-AS1, ITM2C, GLI1,
PRICKLE1, CSNK1A1, CHCHD10, ENSG00000240180, COA1, AICDA, GNB1, NXT1, WDHD1, CYP2E1, SETD5, HPS3, ENSG00000272772, DET1, ABI3BP, DCLRE1B, ENSG00000236021, EDDM3B, SCAMP1, MRPS25, PTGR2, LINC02068, DNAAF1, DGKA, CSRP1-AS1,
RDH10, MIR4531, MARF1, AMN1, CACNA1D, ENSG00000229766, SH3D19, SPATC1L, PSMG3, GZF1, DUSP28, EIF4G2, LDHA, CCBE1, CYS1, ENSG00000228327, B4GALT5, ANKRD53, LDHAL6B, ENSG00000230428, LOC105371240, NR2C1, SREK1IP1, ARPC5, CCDC192,
TMT1A, ATXN1L, AC011511.3, XPO1, ZNF121, PRPS2, PDE5A, OXNAD1, RN7SL430P, ENSG00000260352, ITGA5, ACAP3, INO80B-WBP1, ENSG00000280240, H4C6, LRRCC1, ST6GALNAC2, PPP1R14B-AS1, LRRC14, MRPL11, CFLAR, ENO3, LINC01506, AC103724.3, SNX3,
NMT2, TAF8, LOC124900555, HINT3, C1orf216, ECE1, TMEM201, ADSL, TTC4, COPS8-DT, WDR20, MPP4, ENSG00000270069, HACE1, ENSG00000235790, ENSG00000273217, SLC30A9, RN7SL380P, ACADSB, IDH1, ENSG00000259347, IGLV6-57, EEF1E1, TAF13, DNAJC10,
MFF, AC132872.2, FOXK2, ENSG00000277465, MTOR, ZNF366, FLOT1, ENSG00000279599, ELMOD2, LOC124900414, RAC3, COQ2, LOC124905170, TAB3, SLK, EXT2, TNRC6B, TSTD2, ENSG00000277694, COMMD6, NARS2, AC034238.2, SH3TC1, MRPL50, KLHL2,
IKBKG, CPVL, NDUFB11, MIR5588, VAMP4, TOX4, KLHDC10, ATPSCKMT, SSH2, NINJ2, GTSE1, AC009961.1, ASB15-AS1, CALCOCO2, RRM2B, ETFDH, ENSG00000250299, ZNF417, RNF14, ACYP2, ZFYVE16, EFNA4-EFNA3, FRA10AC1, HEXIM1, SNX1,
KHDC1, AC004223.2, LINC02363, POU2F3, M6PR, LIMD1, PRKDC, STARD3, ENSG00000230731, AC016722.3, NGRN, RAB30, AC020651.1, APOBEC3C, ENSG00000276805, LINC01258, TMC4, AKR1D1, PACRG, CTSC, MMRN1, AL160004.1, SLC38A6, ENSG00000259500, ENSG00000237775,
IMPG1, LINC01095, AL158817.1, MRPS28, UBR4, MAGEB4, GCDH, ENSG00000213888, SCN4B, MS4A14, FIP1L1, PLA1A, CREB5, L3MBTL1, NSMCE4A, CSKMT, ENSG00000235319, EIF4A1, SLC2A9-AS1, NFKBIZ, ARL1, BEND6, TRAFD1, LUC7L2, TRNT1,
ENSG00000230313, AC091062.1, TACR2, TBC1D10A, NFKBIA, HDDC3, NUP50-DT, OGFOD3, FNIP1, SELENOH, MAP2K1, AC026191.1, RRAGAP1, AGRN, CEP95, AC133065.1, C20orf203, RBM17, TPTE2-AS1, FIBP, ENSG00000250562, GALNT12, KLRD1, IFT20, METTL16,
AC069148.1, ZNF148, CEMIP2, ENSG00000279863, SNORD3D, LOC124900406, HOXB9, RN7SL444P, EIF2A, ENSG00000277269, PANK1-AS1, SH3BP5L, RNU6-316P, TRAJ31, ZNF410, CHMP2A, TACSTD2, DNM1, PSMD6, LRRC31, GPNMB, ENSG00000233860, FAM111A, ENSG00000275693, MIR3188,
ZNF554, AL732314.6, ZNF335, ENSG00000241134, Telomerase-vert, MIR128-1, PFKFB3, C19orf47, ENSG00000250770, FIRRM, ENSG00000235361, TSHZ1, ITGB1BP1, ENSG00000169093, TNFRSF19, MCCC1, KCNH4, ABCE1, LINC02615, MIR152, RPL32P23, GRASLND, STEAP1, TNRC6C, ENSG00000280166,
OPTN, TM2D2, DEPDC5, SIPA1L3, GDE1, PSMC4, NRXN2, AC005606.2, ENSG00000282996, WDR91, ZNF775, ARRDC2, NR2F1-AS1, NDUFAF3, LRRC9, SLC6A6, ZNF516-AS1, TCOF1, ENSG00000275944, DARS1-AS1, SAP30BP-AS1, IARS1, EFCAB7, AC093484.2, LOC105371773,
MARCHF6, ENSG00000272734, C10orf55, HELZ2, BTAF1, COQ9, NOXA1, ACTR3, ARF1, MT2A, VEZT, AC110058.1, RPL26, RNU6-1078P, RBM15, ENSG00000253633, ZBTB20, RNY4P16, SKIC8, STAG2, XPO6, EXOC2, VAV2, RNF11, H2AC20,
ENSG00000260173, SCAP, YWHAH-AS1, HNRNPDL, ENSG00000225969, SNORA24, AL353708.1, PATL2, IFT38, ENSG00000270708, ENSG00000271949, NIPAL1, MIR3663, SFTPB, SORBS1, LINC01629, SETMAR, ENSG00000254027, PRIM1, CCDC144CP, HNRNPH3, POM121L2, SETP11, ATP1A1-AS1, PCM1,
MEF2A, CCDC124, AC100791.1, ZNF337-AS1, TTYH2, CARD8-AS1, PACRGL, PDCD6, ENSG00000259799, PLEKHO1, MEN1, GZMB, GPATCH2, HAUS4, HNF1B, AC145285.3, RN7SL346P, CDK7, LGALS3, EIF2B5, PARD6G, SOCS5, PLXDC1, TTC39DP, MAP2K2,
AC145285.6, MIR3190, GINS4, CLEC7A, RGS1, PPIG, HLA-B, UTS2B, RPPH1, ZNF106, RRBP1, CES5A, UBA6, ADGRB2, KCNH1, AAGAB, DEDD, CCDC88B, DCSTAMP, CUL4B, SETDB2, NIPSNAP2, PDZD8, AL121985.1, SVIL,
XPA, PPAN-P2RY11, DDIT3, OSBP2, ENSG00000272647, FAT2, ENSG00000249888, PLCG1, ENSG00000260519, ENSG00000233797, TTL, AC025031.4, PIK3R2, CHILL1, RALGAPA1, SNX11, PGP, BAG6, NORAD, CES2, TRAPPC3, VPS9D1, SSR3, ENSG00000254678, ENSG00000272269,
UBE2G1, GPATCH3, STAM2, ATP1A4, VPS37B, UMODL1, ENSG00000279840, ZFYVE9, CNTNAP2, DGAT1, PARD6A, MAPKAPK5, ZNF253, ENSG00000227710, PCDHGA11, PPP1R3B, AC111170.1, GRN, GPR82, CYTIP, LINC02613, PPP1R15A, NUP37, TNPO2, S100A1,
LMNA, ENSG00000269139, MIR1302-3, H3C9P, ARMC7, PCDHGA10, ENSG00000224467, ENSG00000163156, HSP90AB1, PRMT9, LINC02028, RAB2B, RN7SKP114, B4GALT6, CHAF1B, AL158832.1, FHAD1, ENSG00000226510, COCH, FEZ2, RPS27, CHRAC1, AC011995.1, ATP8B3, ERV3-1,
BMS1, SLC37A3, DENND1B, ENSG00000229938, AC068389.2, STX16, NDUFV2, RAB8A, SOX2-OT, PNRC1, AIM2, AC110769.1, ENSG00000272282, GNRH1, ZYX, FOSL1, PSIP1, CELF5, BIRC2, GTF2A1, LINC01322, ENSG00000149557, ITPRIP, CDC6, CLSTN3,
H3C12, EPB41, VAMP5, MAFA, ZNF646, MARCHF10, MEPCE, LOC101926964, MAP1LC3B2, SYNCRIP, LOC124901449, MUC1, AC090791.1, VPS52, MDM2, PHACTR1, EBNA1BP2, AL157786.1, DIAPH2-AS1, SMG5, TRAJ34, ANO3, TAF15, TPK1, CENPW,
CLN3, SNX8, XXYLT1-AS2, NUP88, GTF3C1, SPECC1, ENSG00000267760, KCNAB2, CT62, ENSG00000227133, AP001432.1, TRIM35, CAAP1, ZNF583, ENTPD6, TMEM179B, ELMO2, MX2, H2BC13, NIPAL3, SPOP, SUN2, PIK3C2B, IQCH, APOBEC3H,
TMED1, TGM2, MIR378D2HG, LOC100420680, EFCAB5, ZMYND10, ENSG00000279539, DZANK1, ENSG00000268744, SUPT7L, TEX46, LINC03009, RNU6-565P, NSUN4, IL17RD, FAM227B, RPLP0P2, TUBGCP2, TGFB3, NFX1, ATF7, TACC2, ENSG00000278708, LOC124900300, GOT1-DT,
AHNAK, RBCK1, WDR44, NSFL1C, FCHSD2, B3GLCT, ENSG00000272662, C11orf68, PES1, ENSG00000273269, SEC11A, NECTIN1, RELCH, ZNF217, EML2, ARSG, TRMT61B, DNAI4, AP1M1, B3GALT4, LILRA2, BCL9L, TAPBPL, RNVU1-26, AP5M1,
UCHL3, POFUT2, KCNJ11, TREX2, ZACN, TBL2, SLC35B2, AP5Z1, SEZ6, NDUFAF6, RAPGEF3, GATC, NRAS, SHMT2, TMT1B, COPS5P2, DPY19L3-DT, CKS1B, ENSG00000262560, VARS2, LRSAM1, OSBPL7, MAML1, POLD4, ZNF746,
RIF1, TMBIM1, ENSG00000236292, NOL8, NBR1, ZNF44, ENSG00000269388, LEKR1, ENSG00000273596, PSMC1, SLC4A8, ENSG00000268364, ENSG00000224063, NOL12, ENSG00000178636, SERPINB8, AL450992.1, ALG12, ZBTB14, ZNF845, PIP4K2B, LIAS, SMIM29, GLS, LINC01215,
MIR1289-1, ZNF622, ZNF442, CCDC191, ENSG00000227925, SPRR2A, Metazoa_SRP, MIR3178, ENSG00000220204, CMA1, TNK2, RNU6-266P, AC009133.4, PLEKHA8, FBN2, NFKB1, AC003092.1, FXYD6, BRD3, ENSG00000261717, ENSG00000225259, VTI1B, H1-9P, ODF1, ATG4C,
HSP90AA1, NDST2, ENSG00000223725, CACNB4, CDK18, JUND, BZW1, AC011450.1, RCC2-AS1, ENSG00000267597, H2BC15, MDC1, AL160313.1, PLAGL2, LOC100128548, MGAT5, RRM1, RICTOR, PRDM10-DT, LIMD2, ENSG00000238094, RWDD1, ENSG00000213228, PBK, ZNF75D,
SP140L, ZDHHC4, ILK, ID2-AS1, LOC124901405, FIRRE, ENSG00000258623, CSPP1, TMEM14B, SNORA78, TGFBRAP1, ENSG00000268643, USP3, CLIC4, RPS6, MIR1273H, MYOF, LOC729732, BCL2L13, ENSG00000175779, TST, ENSG00000256837, RNF10, CGAS, PCBP1-AS1,
ENSG00000248693, VPS41, ENSG00000228976, SYCP2, RN7SL692P, RP1, LINC00937, LINC02366, DNAJC18, NDUFB1, ENSG00000250651, TRAV41, ENSG00000242444, AC026202.2, TP53BP2, ENSG00000257767, ZNF175, SDHB, AC138123.1, LINC00471, MSRB1, SUCLG1, AL356488.2, CSTF1, KIF23,
TERF1, ENSG00000268173, SPRED2, ZNF263, IKZF3, CRTC1, KIAA1143, PAN2, SDC3, AC005256.1, GTF2H2C, AL138899.1, RHOXF1-AS1, FCSK, HDAC5, INTS4, TAOK1, TIMM50, FBXO34, RAB8B, KLF6, ABCC12, CHPF, ENSG00000253234, PRKD3,
CAMKMT, P3H2, VTRNA1-1, FTH1, STX5-DT, LRTM2, BX284668.6, ESF1, AP2B1, TRIM31, AC012358.3, TMEM144, ENSG00000278879, TRIM65, OXSM, IER5, KRT7, ENSG00000236318, TOB2, MEOX1, SLC9C2, TNFRSF10B, PEMT, INTS1, MTBP,
PRORSD1P, CAPNS1, ENSG00000272205, ZNF594, DDN, AC124290.2, WDR70, BHLHE40-AS1, DCXR, FYTTD1, LINC02642, ISG15, AL031056.1, AL121892.1, FAS, UPP1, AC136475.5, PPP6C, MED13, AC073896.4, SPPL2A, LOC101928008, KDM6B, VSTM4, TRABD,
RHOC, PLAAT2, TRDMT1, PARP6, LINC02328, PAK3, BCRP2, TIMM29, INTU, TNFAIP3, BCKDHA, NSMCE3, MIR4757, MS4A7, HERC6, C6orf62, AC092295.1, ELOVL6, ZMPSTE24, SCARB2, ATG101, CATSPER2P1, ENSG00000264772, RNF214, LRIF1,
UBXN8, FENDRR, TAFA2, FBXW9, LBHD1, RNH1, BCL6, MS4A1, RNY1, TRBC2, ENSG00000233766, CSRP1, TFEB, AC091153.4, ENSG00000228242, AP001062.2, AL392172.1, MANBAL, CRACR2B, FTCD, ENSG00000253395, HPCA, MAP3K10, TMEM147-AS1, FLJ46284,
BRD9, PKIB, R3HCC1L, ZNF761, ENSG00000236591, EMG1-1, PSTK, ENSG00000260430, LINC01480, KIAA0513, MRPS24, SFXN1, CRBN, CXCR3, AFF1, RPS24, CASP3, ZNF829, PLEKHA6, SNORD46, ZFAND2B, HPX, EAF2, SRC, SECISBP2L,
BRD2, FRAT1, SNORA26, ZFAND2A-DT, SLC24A1, SLC12A6, COQ5, TRAJ35, AC092468.1, RPL39, PLK3, RFFL, RN7SL172P, NEURL2, GDF15, AC087190.2, ANKRD13A, AL357314.1, CSTPP1, SNRPE, ENSG00000216621, AC008764.6, ENSG00000260924, KBTBD7, RBM4B,
ESPL1, ENSG00000244036, AC122683.1, PUS1, RN7SL632P, TSNAX-DISC1, ABHD14A-ACY1, AL360012.1, NF2, MBNL1, PSMD13, H2AC11, ZFP36L1, ENSG00000116957, ARMC9, TTC41P, WNT10A, GNAZ, AC034102.3, CEP250, DAB1, HLA-F, GBP6, G6PC3, CTNNB1,
LINC00463, CORO1C, DNTTIP2, DTNBP1, ARHGAP42, CASP9, ZNF891, ATP5PDP1, STX10, MEIG1, TEKT4, VPS33B-DT, ENSG00000256164, CD96, GAB1, ENSG00000150526, ITGA9, EOLA1, PTEN, RALGDS, PPP1R3E, PEX14, RALGAPA2, ISCA1, ADAT1,
BCL2A1, MGST3, MYL6B, CES1, PTPN6, KDM2A, TMEM217, UTP14A, TMEM117, RN7SL30P, LINC02608, PSME3, ZYG11A, NBEAL1, ENSG00000154874, FGD6, DERL3, KIF2C, IK, AP2A2, ZNF511, ENSG00000258469, ENSG00000251195, SLC35B1, OPRL1,
MTMR4, SNAPC4, ENSG00000188223, NBN, FUBP1, AC010424.3, TMEM156, GLUD1P3, CDC25A, ZFX, HMGCL, NR3C1, H6PD, ZNF568, OXCT1, SUGCT, AC116036.2, LOC124904478, CDIPTOSP, SPATA6L, CDC16, EED, ENSG00000259251, ZNF827, KLHDC8B,
TBPL1, ENSG00000277188, PMVK, JMJD1C, ENSG00000267396, PTPN4, REXO2, PLCB3, PGAP1, MYL12B, CD27-AS1, ENSG00000226435, MIR2113HG, TSN, ENSG00000238048, CD48, ANKRD37, FAAP24, LOC124902062, RAB3IL1, SDHAF3, LINC02389, IL32, MRM3, MRPL46,
NDFIP2-AS1, TIMMDC1, TMEM97, GABPB1, CHUK, ENSG00000182621, KRCC1, AL161937.1, ENSG00000206120, RPL21P2, AP2A1, SH3RF2, TEX19, VPS33A, NPAS1, NTRK1, TNFSF13B, UBXN11, MKI67, MIR5787, C17orf113, SSBP2, ZNF345, USP30, BOLA3-DT,
SPHK1, DDX18, C20orf204, ENSG00000280157, ENSG00000280376, GPR107, AMZ2P1, TREX1, PLAG1, CCT6B, DNAL4, RAB21, DHX36, NUDT17, POLG2, IL21, CENPI, RNU2-6P, SMG1, ENSG00000267002, MAP2K6, MIR507, HECTD1, CHST11, MRO,
C1orf52, ZNF286A, SCTR-AS1, PYGO2, DERL1, ZNF76, SART3, MTMR2, CES3, STK17A, MYLK, PURB, SNORD48, LCP2, DCTN5, CDS2, PDCD5, NCBP3, STRN3, MAPK15, AC093904.1, TDP2, CCND2, ALDH1L1, BBS1,
ENSG00000243766, UBE2E2, RNF13, TXNIP, TBX1, ATP5F1D, LINC00973, KIFC2, ENSG00000268858, ECD, KRTAP21-3, ALLC, GOLPH3, POU2AF3, LINC01914, ENSG00000253172, COG4, SMG8, DDR2, AC114803.1, ENSG00000280017, LOC101929268, ENSG00000230910, POLR2C, WDR27,
NDUFB7, NPDC1, MAP2, BCAR3, ZNF33B, TRAV8-2, RHEB, C21orf91-OT1, TRAJ21, IRF2BPL, RNU2-37P, MCOLN1, MEMO1, TBCK, TRGV5P, RUFY3, TTC39A, MRTO4, DLGAP1-AS6, FANCG, AC018761.2, ILRUN, ARFRP1, ENSG00000271918, ADGRD1,
TIMM22, FKRP, ZNF639, AC093503.1, MALAT1, ENSG00000274605, LINC00467, POLG-DT, BCAN-AS2, MRPL57P6, ENSG00000280916, LOC105375875, LINC02015, HNRNPA1, TGIF1, DDX39B-AS1, UQCRC2, CPSF6, LARS2, HOTAIRM1, DHRS4-AS1, SERPINE1, U2AF2, ATP5MF-PTCD1, AL031733.2,
GPR18, BRF2, TSFM, MYO7B, AIG1, WDR11-DT, DEFB124, BRPF3, ENSG00000255968, KSR2, IL13, RSPH3, ALOX5AP, CD69, ADAMTS7P4, TEX261, DGLUCY, NUF2, PPIP5K2, GPRC5B, LOC101927018, PRPSAP1, RAB36, RGS10, ENSG00000225914,
BEND3, USP36, DZIP3, ENSG00000228265, ARL6IP4, SNORD58B, ENSG00000278041, CETN3-AS1, HSPA5, NFATC4, ENSG00000064489, ATP6V1E2, RNF216P1, STK10, BORCS8, LOC105373496, PPP1R14B, PDXK, TK2, FBXO34-AS1, ALG13, ENSG00000255163, ENSG00000275254, YAE1-DT, RCC1L,
RAB35-AS1, ENSG00000221879, LINC01569, FOS, CENPS, GPD2, RPS2, LYRM9, AL392046.1, GABPB2, ZBTB34, ERCC1, DXO, ENSG00000233720, ECPAS, SEC62, DIP2A, PINK1, PHF1, FAM114A2, SSB, C3AR1, NCR1, RASSF6, ANKRD24,
DDX19B, TRGV7, RPL37, ENSG00000279396, DERA, FAM229B, UCKL1, MAZ, AP000757.2, NRP1, MIR153-1, CUL9, GCNT1, MCM4, ZNF561, MAGOH-DT, TRABD2B, KIF3B, RPS14P1, GDF5, FASTKD5, AMDHD2, CHERP, MIR3928, PLEKHG4,
TPP1, AL683887.1, HTT, NOL6, RAET1L, ENSG00000269054, NHERF2, NBR2, SLCO4A1, ATG16L2, LYSET, VPS33B, MATN1-AS1, ENSG00000226944, GNAL, CYBA, LOC101927608, RADIL, RPS26P59, CANX, POLR2D, ENSG00000251301, SMIM26, ENSG00000273734, PDZD9,
LTA4H, AC018450.1, ANKRD42, SRRT, LTBP3, AC015849.2, DUSP16, ENSG00000260565, GPATCH2L, AMN1-AS1, NUP62, CPNE1, RN7SL33P, TMA7B, PLEKHA7, ALPL, MRPL48, ENSG00000237193, ZFAND2A, RND2, IGHMBP2, RNASEK-C17orf49, FBXO16, ENSG00000197099, BPTF,
AC073263.2, ADD3, PRPF4, RPSAP31, SUCLG2-DT, LNCTAM34A, KLC2, TRCR1, PIP5KL1, NUTM2A-AS1, ENSG00000279250, SNRNP70, CRACR2A, DUS4L, ENSG00000245281, ENSG00000273179, LOC124900560, NDUFA6-DT, ZBTB5, FBXL17, PKNOX1, RND3, DPM1, AIMP1, ZNF91,
ENSG00000269590, ENSG00000227959, AC112219.2, FAM156A, ACTN1, LYSMD3, MRPL55, ENSG00000233259, ENSG00000255121, HMGCR, MMACHC, LINC01149, ENSG00000279588, ENSG00000236208, POMK, AL359764.1, RHEX, TAF1A, ANO10, STAR, TUBB2A, ZNF843, CLCN6, ZDHHC21, CFAP298,
CWC15, ZNF17, SLC2A1, TMEM41A, SLC29A3, DEF8, THBS1, CNOT12, REG4, RPL32, ATP5MJ, GCH1, PDCD7, TIGAR, PLSCR3, TNIP2, MIR602, PLEKHM3, BSG, ATG16L1, URM1, ZNF491, LINC02619, GOSR2, ENSG00000266865,
GLCCI1, ECT2, RPS20, LINC02716, ENSG00000235237, ENSG00000280212, STAM-DT, CNR1, RPL31, AC005696.1, LINC02105, NOSIP, ANTXRL, RAB27A, RNU6-768P, ENSG00000273004, RPS8, ENSG00000279907, TRAJ49, ARPC5L, LIPT2-AS1, H2BC11, ANTXR1, MARS1, CACTIN,
CTU1, RN7SL241P, TNFRSF9, TIMCC, FOXRED1, NFYB, ZBTB6, COL9A2, PICALM, HOXB-AS3, LINC02569, NEK2, PUS10, GPR157, KSR1, DENND6B, NCALD, SLC60A2, ENSG00000273272, S100PBP, ZNF623, AC011816.2, ADAM9, FCGRT, MINCR,
LOC124904795, MDH1B, SGPL1, STAT4, BIRC6, AHI1-DT, TRIM23, AC091271.1, AHCYL1, ENSG00000235964, MRPL44, CLIP4, AC018755.1, DEK, ACTR3C, GTF3AP2, COPS8, KIF9, LINC01890, ENSG00000263307, TATDN1, FAM111B, TANK, RGL4, IDH2,
ENSG00000251311, ZNF219, ENSG00000181222, AC135048.3, ENSG00000271938, ENSG00000249175, SDCBP, NOL4L, VAV3-AS1, CR559946.1, ZNF461, PSCA, AFAP1, VPS54, POLR2J4, PAFAH1B2P2, SMARCAD1, DNA2, YIPF6, RNU6-1149P, LOC124900212, SNORA50A, MPEG1, H1-4, RAB2A,
MIR223HG, SPRY1, IGBP1, CUL2, ENSG00000252719, DTX1, AP4B1, MAPT, OTUD5, CHD2, TSPOAP1, USP3-AS1, ENSG00000239969, S1PR1, TAP2, PGLS-DT, INKA1, LINC01686, ATAD3A, C12orf76, SNORA25, ANGPT1, USP4, TAT-AS1, FLG-AS1,
ZNF180, ERMP1, ARHGEF39, RAF1, PEX3, CLMN, TRGC2, MRPL1, PDXDC1, LINC01102, AARS2, ZNF740, P4HB, LRRC40, UBE2J1, MANCR, ENSG00000279923, ADAT2, ENSG00000281311, ENSG00000270902, CFLAR-AS1, ANO8, MIR3142HG, SLC25A46, UBA3,
CTRB1, TTC23, GUSBP5, RNU4-33P, DMAC1, RUBCNL, ENSG00000260572, ELF3, AC108868.2, ENSG00000223458, RGS4, MPHOSPH9, NMNAT1, COX19, EEF2K, ENSG00000233639, DOC2B, ACTL6A, EEF1A1, F3, KARS1, APBA3, RASGRP1, DIAPH1, LOC101929408,
KTN1-AS1, TENT2, RPL7AP21, GET3, METTL2A, LMAN2L, MARCHF7, XRCC2, DOK2, NOL7, TRIM24, INO80, BLM, CPSF2, CDCA5, RNA5SP21, FZD4-DT, ING5, ENO1P3, CD2AP, B3GALT2, CPPED1, LINC02733, HSD11B1L, ENSG00000255139,
RPA3, ABCA2, MIR4697HG, AC135178.4, WAC, KLHDC9, CPNE2, SASH1, BRCA1, PPP1R13L, BMP1, ZNF517, C10orf95-AS1, NAXD-AS1, MTERF1, ZNF385A, ENSG00000280987, P2RY12, STXBP3, MTSS1, CHMP3, TRBV6-7, PIK3CD, DOT1L, CLECL1P,
WARS2-AS1, ELAC2, GMCL1, MDM4, SEC63, S100A11, ENSG00000267340, MIGA1, AC091979.1, NOP53, SPRYD7, EFL1, SBNO1-AS1, ARHGEF12, ENSG00000257489, KCNIP2, ACBD4, AC021678.2, PROB1, ENSG00000270149, GDF9, MZF1, ACADVL, UPRT, UBE2D3,
ENSG00000172014, LINC02898, AC008735.2, MARK2, PTPN1, LINC03227, BCL11A, ZPBP2, FLNB, GPALPP1, WDFY2, OAS3, PPP6R2, NEIL3, RAB11B, ENSG00000269954, TTF2, BYSL, ADCK1, ENSG00000224157, ENSG00000260778, SRBD1, SMNP, WASHC5, MED29,
FBXL9P, PIGO-AS1, TBC1D1, ETS1, LOC105371734, PHLDB3, DUSP8, NDST1, GVQW3, AC245052.1, ENSG00000255432, MYCL, SLC7A5, GIN1, MIR210, SEC24B, MZT2B, SMIM12, SACM1L, KRT80, ZBTB10, SHC4, RFX1, AGK-DT, RAMP1,
KCTD20, RNU6-617P, SAG, IRF4, PLEKHJ1, ENSG00000279333, CIP2A, FNDC5, ENSG00000276100, ZNF592, NDUFC2, RMP24, MRPL40, NPR1, AC005759.1, LOC100130612, AC016526.2, MSH6, PSMA1, MIR3913-1, SLC39A12-AS1, MIR551B, LPAR2, ZFYVE19, RBM47,
MBTPS1, PTBP3, ZNF708, FUT8, ENSG00000271040, DARS1, NPC1, RAD51C, ENSG00000256128, CCDC117, ZNF691, LOC100422399, PIP5K1C, TTC39C, DNAJB6, DTNA-AS1, MTCH1, FAM216A, HAVCR2, CEACAM1, API5, Z93241.1, SRCIN1, ENSG00000279698, GATB,
PDZRN3, VMP1, MUC4, ACTR10, CYP51A1, RGS3, RPS16, TSC22D4, ATG7, PITPNM3, SLC12A9, SNX5, AC064807.3, SRPK2, TIPE2, AC127459.1, AKAP6, LTBP4, UQCC4, ENSG00000166848, ENSG00000120709, RNPS1, LYST, MIOS, UQCC1,
NSL1, RAB4B, SLC37A4
